Rickets of the lower limbs
Homo sapiens, Human Phenotype Ontology gene annotations

Identifier: HP:0006463
Parent terms: is a Rickets; is a Abnormality of the lower limb

Genes with this phenotype in their diseases (3):
- FAH (fumarylacetoacetate hydrolase): Tyrosinemia type 1 (ORPHA:882, occasional)
- DMP1 (dentin matrix acidic phosphoprotein 1): Autosomal recessive hypophosphatemic rickets (ORPHA:289176, very frequent)
- ENPP1 (ectonucleotide pyrophosphatase/phosphodiesterase 1): Autosomal recessive hypophosphatemic rickets (ORPHA:289176, very frequent)
